# PMC5703746-Table1.XLSX-ST6 MAF-GENE MAF

Organism: Homo sapiens
Source: Enrichr library Rummagene transcription factors
Set type: gene sets mined from supplementary tables of open-access papers
Resource: https://rummagene.com/

Genes (113):
SULT4A1 VKORC1 SGK1 CYP1A2 SULT1A2 CYP2F1 COMT SULT1A4 CYP2E1 UGT1A1 GP6 F2 UGT2B28 KLKB1 PROC CYP4F2 SERPINA10 ADRB1 UGT1A4 BMAL1 UGT2B10 UGT2B7 PPARG F10 PON3
CYP2C18 NQO1 LPL UGT1A6 FGB NR1I3 UGT1A8 F8 UGT1A9 CBR3 CYP2C9 CYP2A6 ITGB3 FMO4 PON2 CYP11B1 ADH1C P2RY1 KCNJ6 UGT2B17 P2RY12 CYP4F3 PPARD ALB ADH1B
CYP3A43 CYP2A13 ITGA2 CYP2D6 CYP2A7 FMO3 PROS1 ACE CYP2B6 SULT2B1 FTO UGT1A10 UGT2B11 CYP4F12 GGCX F9 FMO1 APOE SULT1A3 CYP3A5 PON1 CYP4F11 ADH1A TPMT F11
FMO2 LDLR CYP4V2 CYP2D7 CYP2C19 CYP11B2 NR1H4 XDH NR1D1 F5 CYP27B1 GP1BA SV2B F13B ALDH1A1 SELP UGT1A3 UGT2B15 PROZ PPARA CYP1A1 UGT1A7 F7 SULT1A1 GP5
CYP2F2P UGT1A5 CBR1 NR1I2 GP9 CYP2J2 ADH7 P2RY2 F3 UGT2B4 SCUBE1 VDR FMO5

Study: PMC5703746
